Gene set: GOBP_GOLGI_TO_PLASMA_MEMBRANE_PROTEIN_TRANSPORT
Species: Mus musculus
Database: MSigDB 2026.2.Mm, GO biological process
Description: Golgi to plasma membrane protein transport
Exact source: GO:0043001

Members (45):
Acsl3, Akt1, Aldh7a1, Amn, Ank3, Arfrp1, Atp2c1, Bbs1, Bbs2, Blzf1, Cln3, Cnst, Csk, Gga1, Gga2, Gga3, Golga4, Golga7, Golph3, Golph3l, Kif13a, Krt18, Lpar1, Lypla1, Lyplal1,
Macf1, Nsf, Optn, Phaf1, Pkdcc, Prepl, Rab10, Rab11a, Rab11fip3, Rab26, Rab31, Rab34, Rack1, Sptbn1, Sys1, Vamp2, Vamp3, Vamp4, Vamp5, Wdr44
